# negative regulation of neuroblast proliferation

Organism: Xenopus laevis
Source: Gene Ontology annotations
Aspect: biological process
Evidence codes: IMP mutant phenotype

Any process that stops, prevents, or reduces the frequency, rate or extent of the proliferation of neuroblasts.

Genes annotated directly (2):
- pak3.L (p21 protein (Cdc42/Rac)-activated kinase 3 L homeolog): acts upstream of or within, IMP PMID:24095902
- mturn.S (maturin, neural progenitor differentiation regulator homolog (Xenopus) S homeolog): acts upstream of or within, IMP PMID:24095902

Identifier: GO:0007406
Synonyms: down regulation of neuroblast proliferation; down-regulation of neuroblast proliferation; downregulation of neuroblast proliferation; suppression of neuroblast proliferation
Parent terms: is a negative regulation of neurogenesis; is a regulation of neuroblast proliferation; is a negative regulation of neural precursor cell proliferation
Regulates: negatively regulates neuroblast proliferation
